Cdc73/Paf1 complex
Aspergillus nidulans FGSC A4, Gene Ontology annotations

A multiprotein complex that associates with RNA polymerase II and general RNA polymerase II transcription factor complexes and may be involved in both transcriptional initiation and elongation. In Saccharomyces the complex contains Paf1p, Cdc73p, Ctr9p, Rtf1p, and Leo1p.

Identifier: GO:0016593
Synonyms: Paf1 complex; Paf1p complex
Parent terms: is a transcription elongation factor complex; part of RNA polymerase II, holoenzyme
Aspect: cellular component
Evidence codes: IBA biological aspect of ancestor; IEA electronic annotation

Genes annotated directly (2):
- ANIA_04570 (protein rtfA): part of, IBA
- ccr4: part of, IEA

Genes annotated directly: part of, IBA; IEA (4):
- ANIA_01369 (Paf1-complex subunit LEO1)
- ANIA_05894 (CDC73 C-terminal domain-containing protein)
- ANIA_05910 (uncharacterized protein)
- ANIA_11128 (putative RNA polymerase II transcription elongation factor (Ctr9))
